# ARPP19

Organism: Homo sapiens
Source: miEAA, NPInter mature

microRNAs (120):
hsa-miR-100-5p, hsa-miR-106a-3p, hsa-miR-10b-3p, hsa-miR-1208, hsa-miR-122-3p, hsa-miR-1244, hsa-miR-1252-5p, hsa-miR-1253, hsa-miR-1283, hsa-miR-1297, hsa-miR-1298-5p, hsa-miR-1304-5p, hsa-miR-130a-3p, hsa-miR-130b-3p, hsa-miR-1323, hsa-miR-133a-3p, hsa-miR-133b, hsa-miR-141-3p, hsa-miR-142-3p, hsa-miR-148a-3p, hsa-miR-148b-3p, hsa-miR-152-3p, hsa-miR-155-3p, hsa-miR-15a-3p, hsa-miR-15b-3p,
hsa-miR-16-1-3p, hsa-miR-16-2-3p, hsa-miR-181d-5p, hsa-miR-1825, hsa-miR-1827, hsa-miR-183-3p, hsa-miR-195-3p, hsa-miR-19a-3p, hsa-miR-19b-1-5p, hsa-miR-203a-3p, hsa-miR-2052, hsa-miR-223-3p, hsa-miR-23a-3p, hsa-miR-23b-3p, hsa-miR-23c, hsa-miR-26a-2-3p, hsa-miR-26b-3p, hsa-miR-27a-3p, hsa-miR-27b-3p, hsa-miR-29a-3p, hsa-miR-29b-2-5p, hsa-miR-29c-3p, hsa-miR-300, hsa-miR-301a-3p, hsa-miR-301b-3p,
hsa-miR-3065-3p, hsa-miR-30e-3p, hsa-miR-3144-3p, hsa-miR-3179, hsa-miR-3180-3p, hsa-miR-3183, hsa-miR-3202, hsa-miR-320a-3p, hsa-miR-320b, hsa-miR-320c, hsa-miR-320d, hsa-miR-324-3p, hsa-miR-328-3p, hsa-miR-34a-3p, hsa-miR-374b-3p, hsa-miR-374c-5p, hsa-miR-377-3p, hsa-miR-381-3p, hsa-miR-412-3p, hsa-miR-421, hsa-miR-424-3p, hsa-miR-4251, hsa-miR-4272, hsa-miR-4282, hsa-miR-4295,
hsa-miR-4307, hsa-miR-4310, hsa-miR-4311, hsa-miR-4326, hsa-miR-4429, hsa-miR-4458, hsa-miR-4465, hsa-miR-4500, hsa-miR-454-3p, hsa-miR-497-3p, hsa-miR-499a-3p, hsa-miR-500a-3p, hsa-miR-503-5p, hsa-miR-539-5p, hsa-miR-541-3p, hsa-miR-548a-3p, hsa-miR-548c-3p, hsa-miR-548d-3p, hsa-miR-548e-3p, hsa-miR-548f-3p, hsa-miR-548g-3p, hsa-miR-548m, hsa-miR-548n, hsa-miR-548o-3p, hsa-miR-548p,
hsa-miR-548s, hsa-miR-548t-5p, hsa-miR-548x-3p, hsa-miR-5590-3p, hsa-miR-569, hsa-miR-576-3p, hsa-miR-589-3p, hsa-miR-590-3p, hsa-miR-606, hsa-miR-618, hsa-miR-630, hsa-miR-653-5p, hsa-miR-655-3p, hsa-miR-6838-5p, hsa-miR-767-3p, hsa-miR-770-5p, hsa-miR-877-3p, hsa-miR-93-3p, hsa-miR-95-3p, hsa-miR-98-5p
